GO term: heparan sulfate 6-sulfotransferase activity
Species: Homo sapiens
Database: Gene Ontology annotations
Description: Catalysis of the reaction: alpha-D-glucosaminyl-[heparan sulfate](n) + 3'-phosphoadenylyl sulfate = 6-sulfo-alpha-D-glucosaminyl-[heparan sulfate](n) + adenosine 3',5'-bisphosphate + H+.
Identifier: GO:0017095
Synonyms: heparan sulfate 6-O-sulfotransferase activity; heparan sulphate 6-O-sulphotransferase activity
Parent terms: is a heparan sulfate sulfotransferase activity
Aspect: molecular function
Evidence codes: EXP inferred from experiment; IBA biological aspect of ancestor; IEA electronic annotation; TAS traceable author statement

Genes annotated directly (3):
- HS6ST2 (heparan sulfate 6-O-sulfotransferase 2): enables, EXP PMID:12492399; EXP PMID:30471091; TAS; IBA; 1 more
- HS6ST3 (heparan sulfate 6-O-sulfotransferase 3): enables, IBA; IEA
- HS6ST1 (heparan sulfate 6-O-sulfotransferase 1): enables, EXP PMID:21700882; EXP PMID:9535912; TAS; IBA; 1 more
